myoblast fusion involved in skeletal muscle regeneration
Gallus gallus, Gene Ontology annotations

A process in which non-proliferating myoblasts, after migrating to the site of injury, fuse into existing damaged fibers or fuse to myotubes to form new fibers, as part of the process of skeletal muscle regeneration. A myoblast is a mononucleate cell type that, by fusion with other myoblasts, gives rise to the myotubes that eventually develop into skeletal muscle fibers.

Identifier: GO:0014905
Parent terms: is a myoblast fusion; part of myotube differentiation involved in skeletal muscle regeneration
Aspect: biological process
Evidence codes: IEA electronic annotation

Genes annotated directly (2):
- CD81 (CD81 molecule): involved in, IEA
- CD9 (CD9 molecule): involved in, IEA
